Transcription factor: Tcf7l1 (transcription factor 7 like 1 (T cell specific, HMG box)) (part 2 of 2)
Species: Mus musculus
Database: TFLink, small- and large-scale evidence

Targets, continued:
Mroh6, Mroh8, Mrpl1, Mrpl10, Mrpl11, Mrpl13, Mrpl15, Mrpl16, Mrpl17, Mrpl18, Mrpl19, Mrpl2, Mrpl30, Mrpl32, Mrpl33, Mrpl34, Mrpl35, Mrpl37, Mrpl42, Mrpl45, Mrpl49, Mrpl51, Mrpl58, Mrps12, Mrps14,
Mrps15, Mrps16, Mrps17, Mrps18c, Mrps2, Mrps21, Mrps24, Mrps30, Mrps33, Mrps6, Mrps7, Mrtfa, Msh2, Msh3, Msh6, Msl1, Msmo1, Mt1, Mt2, Mta2, Mtbp, Mtch1, Mtch2, Mtcl1, Mtcl2,
Mtcp1, Mterf3, Mterf4, Mtf1, Mtf2, Mtfmt, Mtfr1, Mtfr1l, Mthfd1, Mthfsd, Mtif3, Mtln, Mtmr10, Mtmr11, Mtmr12, Mtmr2, Mtmr6, Mtnap1, Mtnd1, Mtrex, Mtrf1l, Mtss1, Mtss2, Mttp, Mturn,
Mtus1, Mtx1, Mus81, Mutyh, Mvb12a, Mvd, Mvk, Mxd1, Mxd4, Mybbp1a, Mybl2, Mycbpap, Myd88, Myg1, Myh10, Myh4, Myh7b, Myh9, Myl12a, Myl2, Mylip, Mylpf, Myo10, Myo18a, Myo19,
Myo1c, Myo1d, Myo1h, Myo9a, Myo9b, Myom3, Myrf, Mzt1, N4bp1, N4bp2, N4bp2l2, N4bp3, Naa10, Naa12, Naa15, Naa25, Naa30, Naa35, Naa38, Naa40, Naa50, Nab1, Nabp1, Nabp2, Nacad,
Nacc1, Nadk, Nadk2, Nadsyn1, Nagk, Naglu, Naif1, Nampt, Nanog, Nans, Nap1l4, Napa, Napb, Napepld, Napg, Narf, Nars2, Nat10, Nat14, Nat2, Nat9, Natd1, Nav2, Nbl1, Nbn,
Nbr1, Ncald, Ncam1, Ncapd2, Ncaph, Ncaph2, Ncbp1, Ncdn, Ncf1, Nck2, Nckap5, Nckipsd, Ncln, Ncoa2, Ncoa5, Ncoa6, Ndc1, Nde1, Ndel1, Ndrg1, Ndrg3, Ndufa1, Ndufa10, Ndufa11, Ndufa12,
Ndufa13, Ndufa5, Ndufa9, Ndufab1, Ndufaf3, Ndufaf5, Ndufaf8, Ndufb10, Ndufb2, Ndufb6, Ndufb8, Ndufs1, Ndufs5, Ndufs7, Ndufs8, Ndufv1, Ndufv2, Ndufv3, Neb, Necab3, Necap1, Nectin1, Nectin2, Nedd4l, Nedd8,
Nedd9, Neil2, Nek1, Nek11, Nek2, Nek4, Nek8, Nemp1, Nemp2, Net1, Neurog1, Nf2, Nfat5, Nfatc2ip, Nfe2l1, Nfe2l2, Nfia, Nfib, Nfix, Nfkbia, Nfkbib, Nfkbiz, Nfs1, Nfx1, Nfxl1,
Nfya, Nfyc, Ngdn, Ngef, Ngly1, Nhlrc1, Nhlrc3, Nhp2, Nhsl1, Nhsl2, Nicn1, Nid2, Nin, Ninj1, Nipa2, Nipal3, Nipsnap2, Nisch, Nit1, Nkain1, Nkapl, Nkd1, Nkiras1, Nkiras2, Nkpd1,
Nkrf, Nktr, Nkx1-1, Nlgn2, Nlk, Nln, Nlrc4, Nmbr, Nme1, Nme4, Nme7, Nmnat3, Nmrk1, Nmt1, Nmt2, Nnmt, Nnt, Noa1, Noc2l, Noc4l, Nod1, Nod2, Nol10, Nol11, Nol8,
Nol9, Nolc1, Nomo1, Nono, Nop14, Nop16, Nop2, Nop53, Nop56, Nop58, Nopchap1, Nosip, Notch1, Noxo1, Npat, Npc1, Npc2, Nphp3, Nphp4, Npr3, Nprl3, Npsr1, Nqo1, Nr0b2, Nr1d1,
Nr1d2, Nr1h3, Nr2c1, Nr2c2, Nr2f6, Nr3c2, Nr4a1, Nr4a2, Nr4a3, Nr5a2, Nr6a1, Nradd, Nrbp1, Nrde2, Nrep, Nrf1, Nrg2, Nrip3, Nrp1, Nrtn, Nrxn1, Nsa2, Nsd3, Nsfl1c, Nsl1,
Nsmaf, Nsmce1, Nsmce4a, Nsrp1, Nsun2, Nsun3, Nsun4, Nsun5, Nt5c2, Nt5c3, Nt5dc1, Nt5dc2, Nthl1, Ntmt1, Ntn1, Ntn3, Ntrk2, Nub1, Nubp1, Nucb2, Nucks1, Nucleolin, Nudcd2, Nudt1, Nudt14,
Nudt17, Nudt2, Nudt21, Nudt22, Nudt4, Nudt8, Nudt9, Nuf2, Nufip1, Nufip2, Numa1, Numb, Numbl, Nup107, Nup133, Nup153, Nup214, Nup42, Nup43, Nup50, Nup58, Nup85, Nupr1, Nutf2, Nvl,
Nxf1, Nxt1, Oard1, Oasl1, Oaz1, Oaz2, Ocel1, Ociad1, Odad3, Odaph, Odf2, Ogdh, Ogfod1, Ogfod2, Ogg1, Ogt, Ola1, Opa1, Oplah, Opn1sw, Opn3, Or12j5, Or2ag18, Or6b13, Or6c214,
Orai1, Orai2, Orc1, Orc2, Orc3, Orc4, Orc5, Ormdl2, Ormdl3, Osbp, Osbpl1a, Osbpl2, Osbpl3, Osbpl5, Osbpl7, Osbpl8, Osbpl9, Oser1, Osgin2, Ost4, Ostf1, Ostm1, Otos, Otub2, Otud1,
Otud4, Otud5, Otud6b, Ovol1, Ovol2, Oxa1l, Oxct1, Oxnad1, Oxsm, Oxsr1, P2rx7, P2ry1, P3h2, P4ha1, P4ha2, P4ha3, P4hb, Pa2g4, Pabir1, Pabpc1, Pabpn1, Pacrg, Pacs2, Paf1, Pafah1b1,
Pafah2, Pagr1b, Paics, Paip2, Paip2b, Pak1ip1, Pak4, Palb2, Palmd, Pam16, Pan2, Pank1, Pank2, Pank3, Pank4, Papola, Papss1, Paqr3, Paqr4, Paqr6, Pard3, Pard6b, Parl, Parn, Parp10,
Parp11, Parp2, Parp3, Parp6, Parp9, Pars2, Patl1, Pax5, Pax6, Pax8, Paxx, Pbdc1, Pbrm1, Pbx1, Pbx3, Pbxip1, Pcbd2, Pcbp1, Pcbp3, Pcbp4, Pcca, Pcdh7, Pcdhgc3, Pcdhgc4, Pcf11,
Pcgf1, Pcgf2, Pcgf3, Pcgf5, Pcif1, Pcm1, Pcmt1, Pcmtd1, Pcna, Pcnp, Pcnx1, Pcnx4, Pcsk4, Pcx, Pcyox1, Pcyt1a, Pdap1, Pdcd10, Pdcd4, Pdcd5, Pdcd6, Pdcd6ip, Pdcl3, Pde12, Pde4b,
Pde4d, Pde4dip, Pde7a, Pde7b, Pde8a, Pde8b, Pdgfa, Pdgfd, Pdgfra, Pdha1, Pdhb, Pdia3, Pdia4, Pdik1l, Pdk1, Pdlim2, Pdlim4, Pdp1, Pdp2, Pds5b, Pdss2, Pdxdc1, Pdxk, Pdxp, Pdzd2,
Pdzd8, Peak1, Pear1, Pecr, Peds1, Peg3, Peli1, Pemt, Per1, Per2, Perp, Pet100, Pet117, Pex11b, Pex12, Pfas, Pfdn2, Pfdn4, Pfkfb2, Pfkfb3, Pfkfb4, Pfkm, Pfkp, Pgam1, Pgap2,
Pgap3, Pgap6, Pgbd5, Pgk1, Pgls, Pgm2l1, Pgm3, Pgp, Pgpep1, Pgrmc2, Phactr1, Phactr4, Phb1, Phb2, Pheta1, Phf1, Phf12, Phf19, Phf20, Phf21a, Phf3, Phf5a, Phf7, Phip, Phlda3,
Phlpp1, Phlpp2, Phospho1, Phospho2, Phtf2, Phyhip, Phyhipl, Phykpl, Pi4ka, Pi4kb, Pias1, Pias4, Picalm, Pick1, Pierce2, Piezo1, Piga, Pigl, Pign, Pigo, Pigu, Pigv, Pigw, Pigyl, Pih1d1,
Pik3c2a, Pik3c2g, Pik3cb, Pik3ip1, Pik3r2, Pik3r3, Pikfyve, Pim3, Pin1, Pin4, Pink1, Pinx1, Pip4k2b, Pip4k2c, Pip4p1, Pip5k1a, Pipox, Pitpna, Pitpnb, Pitpnm2, Pja2, Pjvk, Pkd1, Pkd2, Pkm,
Pkmyt1, Pkn2, Pkn3, Pkp3, Pla2g2f, Pla2g6, Plaat1, Plaat5, Plag1, Plau, Plaur, Plcg1, Plch2, Plcl1, Plcxd1, Pld1, Pld3, Plec, Plekha1, Plekha4, Plekhg2, Plekhg5, Plekhh3, Plekhj1, Plekho2,
Plgrkt, Plin3, Plod3, Plp2, Plpp3, Plrg1, Pls1, Pls3, Plscr3, Pltp, Plxna3, Plxnb1, Pm20d1, Pm20d2, Pmepa1, Pmm2, Pmpcb, Pms2, Pmvk, Pnisr, Pnkd, Pnkp, Pnn, Pnpla6, Pnrc1,
Poc5, Podxl2, Pofut2, Pogk, Pola2, Pold1, Pold2, Poldip2, Poldip3, Pole, Pole3, Pole4, Polg2, Polh, Poli, Poll, Poln, Polr1b, Polr1d, Polr1f, Polr1g, Polr2a, Polr2b, Polr2c, Polr2d,
Polr2e, Polr2h, Polr2i, Polr2l, Polr2m, Polr3a, Polr3c, Polr3d, Polr3f, Polr3g, Polr3gl, Polr3k, Pomp, Pomt1, Pon2, Pop4, Pop5, Pop7, Popdc3, Por, Porcn, Pot1a, Ppa1, Ppat, Ppcs,
Ppfia1, Ppfia3, Ppfibp2, Ppia, Ppib, Ppie, Ppig, Ppil4, Ppil6, Ppip5k1, Ppl, Ppm1b, Ppm1d, Ppm1f, Ppm1g, Ppm1k, Ppm1m, Ppme1, Ppox, Ppp1cb, Ppp1r12b, Ppp1r12c, Ppp1r13b, Ppp1r13l, Ppp1r14a,
Ppp1r14b, Ppp1r15b, Ppp1r2, Ppp1r21, Ppp1r35, Ppp1r3c, Ppp1r42, Ppp1r8, Ppp1r9a, Ppp2ca, Ppp2cb, Ppp2r2d, Ppp2r5a, Ppp2r5e, Ppp3cb, Ppp3r1, Ppp4r3a, Ppp4r3b, Ppp4r4, Ppp5c, Ppp6c, Ppp6r1, Ppp6r3, Pptc7, Ppwd1,
Pradc1, Prag1, Prc1, Prcc, Prdm11, Prdm14, Prdm15, Prdm4, Prdm9, Prdx1, Prdx5, Prdx6, Preb, Prelid1, Prelid3b, Prepl, Prickle1, Prickle3, Prickle4, Prim1, Primpol, Prkaa2, Prkab2, Prkaca, Prkacb,
Prkag2, Prkag3, Prkar1b, Prkcd, Prkce, Prkcsh, Prkcz, Prkn, Prkra, Prkx, Prlr, Prmt2, Prmt3, Prmt5, Prmt7, Prmt9, Prn, Prnp, Prodh2, Prorp, Prorsd1, Proser1, Proser2, Proser3, Prpf19,
Prpf3, Prpf38a, Prpf38b, Prpf4, Prpf40a, Prpf40b, Prpf4b, Prpf6, Prps1, Prps1l3, Prpsap2, Prr13, Prrc1, Prrc2b, Prrg2, Prss57, Prune1, Prx, Prxl2a, Psap, Psapl1, Psd4, Psen2, Psg29, Pskh1,
Psma1, Psma2, Psma3, Psma6, Psmb2, Psmb3, Psmb7, Psmc1, Psmc3, Psmc3ip, Psmc4, Psmd1, Psmd10, Psmd11, Psmd13, Psmd14, Psmd2, Psmd3, Psmd4, Psmd6, Psmd8, Psmd9, Psme3ip1, Psmg2, Psph,
Ptbp1, Ptcd1, Ptch1, Ptcra, Pten, Ptgdr, Ptges, Ptges3l, Pth2r, Ptma, Ptms, Ptov1, Ptp4a1, Ptpa, Ptpn14, Ptpn21, Ptpn23, Ptpn4, Ptprg, Ptprs, Ptpru, Ptrh2, Pttg1ip, Puf60, Pum2,
Pum3, Pura, Pus1, Pus7, Pus7l, Pusl1, Pwwp2a, Pwwp3a, Pxk, Pxmp4, Pxn, Pxylp1, Pycr1, Pycr2, Pycr3, Pygb, Pygl, Pygo2, Pym1, Pyroxd1, Qars1, Qdpr, Qki, Qpctl, Qrich1,
Qrsl1, Qsox2, Qtgal, Qtman, Qtrt2, R3hcc1l, R3hdm1, R3hdml, Rab11fip2, Rab11fip3, Rab12, Rab13, Rab14, Rab15, Rab17, Rab18, Rab1a, Rab21, Rab22a, Rab24, Rab25, Rab2b, Rab30, Rab34, Rab35,
Rab38, Rab3a, Rab3d, Rab3gap2, Rab3il1, Rab3ip, Rab40b, Rab40c, Rab43, Rab4b, Rab5a, Rab5b, Rab5c, Rab5if, Rab7, Rab8a, Rabac1, Rabepk, Rabgap1, Rabggtb, Rabif, Rac1, Rad1, Rad17, Rad18,
Rad21, Rad23b, Rad50, Rad51ap1, Rad54b, Rad9b, Raf1, Ralb, Ralbp1, Ralgapa2, Ralgapb, Ralgds, Ralgps1, Ralgps2, Raly, Ran, Ranbp10, Ranbp2, Ranbp3, Ranbp3l, Ranbp6, Rangap1, Rangrf, Rap1b, Rap1gds1,
Rap2a, Rapgef1, Rapgef2, Rapgef3, Rapgef4, Rapgef6, Rara, Rarg, Rars1, Rars2, Rasa2, Rasa3, Rasa4, Rasal2, Rasd1, Rasd2, Rasl11a, Rassf3, Rassf5, Rassf6, Rassf7, Rassf9, Rb1, Rb1cc1, Rbbp6,
Rbbp7, Rbbp8, Rbbp8nl, Rbck1, Rbks, Rbl1, Rbl2, Rbm10, Rbm12b2, Rbm14, Rbm15, Rbm15b, Rbm25, Rbm27, Rbm38, Rbm39, Rbm4, Rbm42, Rbm4b, Rbm5, Rbm6, Rbm7, Rbm8a, Rbmx, Rbmxl1,
Rbpj, Rbsn, Rbx1, Rc3h1, Rcan1, Rcbtb1, Rcc1, Rcc2, Rce1, Rchy1, Rcl1, Rcn1, Rcor1, Rdh1, Rdh10, Rdh16f1, Rdh9, Recql4, Reep6, Relb, Relch, Rell2, Rer1, Rerg, Retreg1,
Retreg2, Retreg3, Rev1, Rexo4, Rexo5, Rfc1, Rfc2, Rfwd3, Rfx1, Rfx2, Rfx5, Rfx7, Rfxap, Rgl1, Rgma, Rgmb, Rgs12, Rgs2, Rgs3, Rhbdd2, Rhbdd3, Rhbdf2, Rhbdl2, Rhebl1, Rhoa,
Rhob, Rhobtb1, Rhod, Rhof, Rhog, Rhoq, Rhot1, Rhot2, Rhou, Rhpn2, Ric1, Ric8a, Ric8b, Rif1, Rigi, Rin2, Riok3, Ripk2, Rita1, Rlf, Rlim, Rmc1, Rmdn3, Rmi1, Rmnd5a,
Rnaseh1, Rnaseh2a, Rnd1, Rnd2, Rnf103, Rnf113a1, Rnf114, Rnf115, Rnf123, Rnf126, Rnf13, Rnf135, Rnf138, Rnf139, Rnf141, Rnf144b, Rnf149, Rnf169, Rnf170, Rnf182, Rnf187, Rnf208, Rnf214, Rnf215, Rnf216,
Rnf227, Rnf26, Rnf32, Rnf34, Rnf38, Rnf4, Rnf40, Rnf41, Rnf44, Rnf7, Rnft1, Rnft2, Rnh1, Rnmt, Rnpep, Rnpepl1, Rnps1, Ro60, Rock1, Rogdi, Romo1, Ror1, Ror2, Rorc, Rp2,
Rpa1, Rpa3, Rpap1, Rpf2, Rpgr, Rpgrip1l, Rph3al, Rpia, Rpl10, Rpl11, Rpl13, Rpl13a, Rpl14, Rpl15, Rpl18, Rpl18a, Rpl21, Rpl22, Rpl23, Rpl24, Rpl27, Rpl27a, Rpl28, Rpl3, Rpl30,
Rpl34, Rpl36, Rpl36a, Rpl38, Rpl39, Rpl4, Rpl41, Rpl5, Rpl7, Rpl7a, Rpl7l1, Rpl8, Rpl9, Rplp0, Rplp2, Rpn2, Rpp25l, Rprd2, Rps12, Rps15, Rps16, Rps17, Rps19, Rps2, Rps20,
Rps21, Rps23, Rps23rg1, Rps24, Rps25, Rps27, Rps27l, Rps29, Rps3a1, Rps6ka2, Rps6ka3, Rps6ka5, Rps6kb1, Rps6kc1, Rps9, Rpusd1, Rras, Rras2, Rrbp1, Rrm1, Rrm2b, Rrn3, Rrp1, Rrp15, Rrp1b,
Rrp8, Rrp9, Rsad1, Rsf1, Rsl1d1, Rsph3a, Rsph3b, Rsph4a, Rspo1, Rspry1, Rsrc1, Rsrc2, Rsu1, Rtel1, Rtf2, Rtkn, Rtn3, Rtn4, Rtn4ip1, Rtn4rl1, Rtraf, Rubcn, Rufy2, Rufy3, Rundc1,
Rusc2, Rwdd1, Rwdd2a, Rwdd2b, Rwdd4a, Rxra, S100a14, S100a16, S100a3, S100a4, Sack1b, Sack1c, Sack1g, Sack1h, Sacm1l, Sacs, Safb, Safb2, Samd10, Samd12, Samd14, Samd4, Samhd1, Samtor, Sanbr,
Sar1a, Sar1b, Saraf, Sardh, Sarnp, Sart1, Sart3, Sass6, Sat1, Satb2, Satl1, Sav1, Saxo2, Saxo6, Saysd1, Sbds, Sbf1, Sbf2, Sbsn, Sc5d, Scaf1, Scaf4, Scaf8, Scai, Scamp1,
Scamp2, Scamp3, Scamp4, Scap, Scarb1, Scel, Sclt1, Scmh1, Scn2b, Scnm1, Scnn1g, Sco1, Scp2, Scrib, Scube2, Scyl2, Sdad1, Sdc1, Sde2, Sdf4, Sdha, Sdhd, Sdk1, Sec22a, Sec23a,
Sec23b, Sec23ip, Sec24a, Sec31a, Sec31b, Sec61a1, Sec61b, Sec62, Sec63, Secisbp2, Sectm1b, Seh1l, Sel1l, Selenbp1, Selenof, Selenoh, Selenoi, Sema3c, Sema3e, Sema3f, Sema4a, Sema4b, Sema6a, Senp2, Senp3,
Senp5, Senp8, Sephs2, Sepsecs, Septin10, Septin2, Septin9, Serbp1, Serf2, Serhl, Serinc1, Serinc3, Serpina9, Serpinb10, Serpinb11, Serpinb5, Serpinb6a, Serpinb6c, Serpinb8, Serpine1, Serpinf1, Serpinh1, Serpini1, Sertad1, Sertad2,
Sertad3, Sertad4, Sesn1, Sesn2, Sesn3, Setd1a, Setd3, Setd5, Setd7, Setdb2, Setmar, Sez6, Sf1, Sf3a2, Sf3a3, Sf3b1, Sf3b3, Sfi1, Sfpq, Sfr1, Sfswap, Sft2d1, Sfxn4, Sfxn5, Sgca,
Sgcb, Sgcd, Sgf29, Sgk1, Sgms1, Sgms2, Sgo1, Sgo2, Sgpl1, Sgpp1, Sgsm2, Sgsm3, Sgtb, Sh2b1, Sh2b3, Sh2d3c, Sh3bgrl2, Sh3bgrl3, Sh3bp1, Sh3bp4, Sh3bp5l, Sh3d19, Sh3gl1, Sh3rf3, Sh3tc2,
Sh3yl1, Shb, Shc1, Shc4, Shcbp1l, Shf, Shisa2, Shld1, Shld2, Shmt1, Shoc2, Shox2, Shprh, Shq1, Shroom3, Siae, Siah2, Sidt1, Sik1, Sik2, Sik3, Sike1, Sil1, Sin3a, Sinhcaf,
Sipa1l3, Siral2, Sirt2, Sirt3, Sirt4, Sirt6, Six1, Six6, Skap2, Ski, Skic8, Skil, Skp1, Skp2, Sla, Slain2, Slbp, Slc10a7, Slc12a3, Slc13a4, Slc14a1, Slc15a4, Slc16a10, Slc16a9, Slc19a1,
Slc19a2, Slc19a3, Slc1a4, Slc1a5, Slc20a1, Slc22a12, Slc22a5, Slc23a4, Slc24a4, Slc25a14, Slc25a19, Slc25a22, Slc25a23, Slc25a25, Slc25a27, Slc25a28, Slc25a29, Slc25a3, Slc25a30, Slc25a32, Slc25a35, Slc25a36, Slc25a39, Slc25a40, Slc25a42,
Slc26a2, Slc26a6, Slc26a7, Slc27a2, Slc27a4, Slc2a1, Slc2a12, Slc30a1, Slc30a2, Slc30a3, Slc30a9, Slc31a1, Slc33a1, Slc35a3, Slc35a4, Slc35a5, Slc35b1, Slc35b2, Slc35b3, Slc35b4, Slc35e1, Slc35e2, Slc35f4, Slc35f5, Slc36a1,
Slc37a3, Slc38a10, Slc38a12, Slc38a2, Slc38a3, Slc38a6, Slc38a7, Slc38a9, Slc39a1, Slc39a13, Slc39a14, Slc39a8, Slc3a2, Slc43a1, Slc43a2, Slc44a1, Slc44a2, Slc4a10, Slc4a2, Slc50a1, Slc5a3, Slc5a6, Slc5a9, Slc60a1, Slc60a2b,
Slc60a2c, Slc61a1, Slc66a1, Slc66a2, Slc66a3, Slc68a1, Slc68a2, Slc6a6, Slc6a8, Slc72a1, Slc7a11, Slc7a3, Slc7a5, Slc7a6os, Slc8b1, Slc9a2, Slc9a5, Slc9a8, Slco2a1, Slco2b1, Slco4a1, Slco5a1, Slf2, Slk, Sltm,
Slx1b, Slx4, Slx4ip, Smad1, Smad2, Smad3, Smad4, Smad6, Smad7, Smarca4, Smarcad1, Smarcal1, Smarcb1, Smarcc1, Smarcc2, Smarcd2, Smarcd3, Smarce1, Smc2, Smchd1, Smdt1, Smg1, Smg5, Smg6, Smg7,
Smg9, Smim1, Smim11, Smim12, Smim13, Smim14, Smim19, Smim7, Smim8, Smndc1, Smpd2, Smpd4, Smpdl3b, Sms, Smtn, Smu1, Smurf1, Smyd2, Smyd4, Snai3, Snap29, Snap47, Snapc2, Snapc3, Snapin,
Snn, Snrnp35, Snrnp70, Snrpa, Snrpb, Snrpd1, Snrpd2, Snrpd3, Snrpe, Snrpg, Snu13, Snupn, Snx1, Snx10, Snx11, Snx14, Snx16, Snx17, Snx18, Snx2, Snx21, Snx24, Snx3, Snx33, Snx5,
Snx6, Snx7, Snx8, Snx9, Socs1, Socs3, Socs4, Socs5, Socs6, Son, Sord, Sos1, Sowahc, Sox12, Sox21, Sp1, Sp2, Sp4, Spa17, Spaar, Spaca6, Spag9, Spast, Spata1, Spata17,
Spata2, Spata33, Spata7, Spc24, Spcs2, Spcs3, Spdya, Spg11, Spg7, Sphk1, Sphk2, Spic, Spice1, Spindoc, Spink10, Spint1, Spmip2, Spout1, Spp1, Sppl2b, Sppl3, Spred1, Spred2, Spred3, Spring1,
Sprtn, Spryd3, Spryd7, Sptan1, Sptbn4, Sptlc1, Sptlc2, Sptssb, Spty2d1, Sra1, Srcap, Srd5a1, Srd5a3, Srebf1, Srebf2, Srf, Srfbp1, Srgap1, Srgap2, Srl, Srp9, Srpra, Srr, Srrd, Srrm1,
Srrm2, Srrm3, Srsf10, Srsf11, Srsf2, Srsf6, Srsf7, Srxn1, Ss18, Ss18l1, Ss18l2, Ssbp2, Ssbp3, Ssc4d, Ssna1, Ssr1, Ssr2, Ssr3, Ssr4, Sstr2, St13, St14, St18, St3gal2, St7l,
Stag1, Stag3, Stam, Stambpl1, Stap2, Stard13, Stard3nl, Stard4, Stard5, Stard7, Stard9, Stat3, Stat5a, Stat6, Stau1, Steap4, Stil, Stip1, Stk11, Stk16, Stk25, Stk26, Stk32c, Stk4, Stk40,
Stkld1, Stmn1, Stn1, Stom, Stoml2, Ston1, Stox2, Stpg1, Strada, Stradb, Strbp, Strn3, Strn4, Stt3a, Stt3b, Stx16, Stx17, Stx18, Stx5a, Stx6, Stx8, Stxbp1, Stxbp2, Stxbp3, Stxbp5,
Styxl1, Sub1, Suclg1, Suco, Suds3, Sufu, Sugct, Sugp1, Sugp2, Sugt1, Sulf1, Sumf1, Sumf2, Sumo2, Sumo3, Sun1, Supt20, Supt3, Supt5, Supv3l1, Surf4, Surf6, Susd6, Suv39h1, Suv39h2,
Suz12, Svbp, Svil, Swi5, Swsap1, Syde2, Syf2, Syk, Sympk, Syn1, Syncrip, Syne3, Syngr1, Syngr4, Synj1, Synj2, Synm, Sypl1, Sys1, Syt8, Szrd1, Szt2, Tab1, Tab2, Tab3,
Tacc1, Tacc2, Tacc3, Taco1, Tada2a, Tada3, Taf1, Taf13, Taf1a, Taf1d, Taf3, Taf4b, Taf5, Taf5l, Taf6l, Taf7, Taf8, Taf9, Tagln2, Tamalin, Tanc1, Tanc2, Taok1, Taok2, Tarbp2,
Tars1, Tars3, Tas1r1, Tas2r143, Tasor, Tatdn2, Tatdn3, Tax1bp1, Tbc1d10a, Tbc1d10b, Tbc1d14, Tbc1d15, Tbc1d17, Tbc1d2, Tbc1d20, Tbc1d22a, Tbc1d24, Tbc1d31, Tbc1d4, Tbc1d7, Tbc1d9b, Tbca, Tbccd1, Tbcd, Tbk1,
Tbl1xr1, Tbl2, Tbp, Tbx3, Tcaim, Tcam1, Tcea1, Tcea3, Tceal9, Tcerg1, Tcerg1l, Tcf25, Tcf3, Tcf4, Tcf7, Tcl1, Tcof1, Tcp1, Tcp11l2, Tcra, Tcta, Tcte2, Tdh, Tdp1, Tdp2,
Tdrd3, Tdrd7, Tdrkh, Tecta, Tef, Telo2, Ten1, Tenm2, Tenm4, Tent2, Tent4a, Tent4b, Tent5a, Tent5b, Tepsin, Terf2, Terf2ip, Tex2, Tex261, Tex264, Tex52, Tex9, Tfb2m, Tfdp2, Tfeb,
Tfg, Tfrc, Tgds, Tgfb3, Tgfbr1, Tgfbr2, Tgfbr3, Tgfbrap1, Tgif1, Tgm1, Tgm3, Tgm4, Thada, Thap2, Thap7, Thbd, Thbs3, Them4, Thoc1, Thoc3, Thoc6, Thop1, Thra, Thrap3, Thsd4,
Thumpd3, Thyn1, Tial1, Tiam1, Tiam2, Ticam2, Tigd2, Tigd5, Timcc, Timeless, Timm10, Timm10b, Timm21, Timm22, Timm44, Timm50, Timm8b, Timmdc1, Timp3, Tiprl, Tk1, Tkt, Tlcd1, Tlcd2, Tlcd3a,
Tlcd3b, Tldc2, Tle1, Tle3, Tle4, Tle6, Tlk1, Tln1, Tlr3, Tm2d1, Tm2d2, Tm4sf1, Tm6sf2, Tm9sf2, Tm9sf3, Tmbim1, Tmbim6, Tmc1, Tmc6, Tmcc1, Tmcc2, Tmcc3, Tmed2, Tmed4, Tmed5,
Tmed7, Tmed9, Tmem101, Tmem106b, Tmem106c, Tmem107, Tmem108, Tmem116, Tmem120a, Tmem120b, Tmem123, Tmem125, Tmem126b, Tmem127, Tmem129, Tmem131, Tmem132d, Tmem132e, Tmem135, Tmem140, Tmem141, Tmem143, Tmem144, Tmem147, Tmem14c,
Tmem151a, Tmem160, Tmem161a, Tmem161b, Tmem165, Tmem167, Tmem167b, Tmem168, Tmem169, Tmem170b, Tmem175, Tmem177, Tmem179b, Tmem18, Tmem183a, Tmem184c, Tmem186, Tmem19, Tmem192, Tmem198, Tmem198b, Tmem205, Tmem214, Tmem218, Tmem220,
Tmem222, Tmem223, Tmem231, Tmem237, Tmem243, Tmem245, Tmem248, Tmem25, Tmem256, Tmem259, Tmem266, Tmem268, Tmem33, Tmem35b, Tmem38a, Tmem39a, Tmem40, Tmem41b, Tmem60, Tmem63a, Tmem65, Tmem79, Tmem80, Tmem87b, Tmem95,
Tmie, Tmppe, Tmtc3, Tmtc4, Tmub2, Tmx1, Tmx2, Tmx3, Tnc, Tnfaip1, Tnfaip8, Tnfaip8l1, Tnfaip8l3, Tnfrsf1a, Tnfrsf22, Tnfsf8, Tnip1, Tnip2, Tnks, Tnks2, Tnpo1, Tnrc18, Tnrc6a, Tnrc6b, Tnrc6c,
Tns1, Tns2, Tns3, Tns4, Tob1, Tob2, Toe1, Togaram2, Tom1, Tom1l2, Tomm20, Tomm22, Tomm40l, Tomm7, Top1, Top2a, Top3b, Tor1aip1, Tor1aip2, Tor1b, Tox2, Tox4, Tp63, Tpcn1, Tpcn2,
Tpd52, Tpd52l2, Tpi1, Tpk1, Tpm1, Tpmt, Tpp2, Tpra1, Tprg1l, Tpst1, Tpst2, Tpt1, Trabd2b, Tradd, Traf2, Traf3ip2, Traf6, Traf7, Trak2, Trank1, Trappc1, Trappc10, Trappc11, Trappc2b, Trappc2l,
Trappc3l, Trappc5, Trappc6b, Trappc8, Trappc9, Trbv12-2, Trbv31, Trf, Triap1, Trim13, Trim2, Trim29, Trim32, Trim34b, Trim36, Trim44, Trim59, Trio, Trip10, Trip12, Trip13, Trir, Trmo, Trmt1, Trmt10a,
Trmt112, Trmt13, Trmt5, Trmt6, Trmu, Trnau1ap, Trp53, Trp53bp1, Trp53bp2, Trp53i11, Trp53inp1, Trp53inp2, Trp53rkb, Trpm1, Trpm2, Trpm4, Trpm7, Trpm8, Trpt1, Trrap, Tsacc, Tsc1, Tsc2, Tsc22d1, Tsc22d2,
Tsc22d3, Tsen54, Tsfm, Tsga10, Tsku, Tsn, Tsnax, Tsnaxip1, Tspan14, Tspan31, Tspan4, Tspan9, Tspo, Tspyl1, Tspyl2, Tssc4, Tssk6, Tstd2, Ttbk2, Ttc1, Ttc12, Ttc13, Ttc14, Ttc19, Ttc22,
Ttc24, Ttc28, Ttc39a, Ttc39d, Ttc4, Ttc41, Ttc7, Ttc9c, Ttll10, Ttll12, Ttll13, Ttll5, Ttll8, Ttyh1, Tuba1b, Tuba4a, Tubb2a, Tubb4b, Tubd1, Tubg1, Tulp4, Tut4, Tut7, Tvp23b, Twf2,
Twsg1, Txlng, Txn2, Txndc11, Txndc12, Txndc17, Txndc9, Txnip, Txnl1, Txnl4a, Txnl4b, Txnrd1, Tyw1, Tyw5, U2af1, U2af2, Uap1l1, Uba2, Uba3, Uba5, Uba52, Uba6, Ubac1, Ubac2, Ubald1,
Ubald2, Ubap2, Ubb, Ubc, Ube2b, Ube2c, Ube2d2a, Ube2d3, Ube2e1, Ube2e3, Ube2f, Ube2g1, Ube2h, Ube2i, Ube2j2, Ube2k, Ube2m, Ube2n, Ube2q1, Ube2s, Ube2v1, Ube2w, Ube2z, Ube3c, Ube4a,
Ubl4a, Ubl5, Ubn1, Ubn2, Ubp1, Ubqln1, Ubqln2, Ubqln4, Ubr7, Ubtd1, Ubxn1, Ubxn2a, Ubxn6, Ubxn7, Uchl5, Uck1, Uckl1, Ucn, Uevld, Ufl1, Ufm1, Ufsp1, Ugdh, Uggt1, Uggt2,
Ugt1a1, Ugt1a6a, Ulk1, Ulk2, Umad1, Unc119b, Unc13a, Unc13b, Unc45a, Unc5b, Unc93b1, Ung, Unk, Upb1, Upf1, Upf2, Upf3a, Upf3b, Upk2, Upp1, Uqcc1, Uqcc4, Uqcc5, Uqcc6, Uqcrc1,
Uqcrfs1, Urah, Urb1, Urb2, Urgcp, Usf1, Usf3, Uso1, Usp10, Usp12, Usp16, Usp2, Usp20, Usp22, Usp25, Usp28, Usp29, Usp3, Usp32, Usp34, Usp36, Usp37, Usp4, Usp42, Usp46,
Usp49, Usp5, Usp54, Usp6nl, Uspl1, Utp11, Utp14a, Utp15, Utp23, Utp3, Utp4, Uvssa, Uxs1, Uxt, Vac14, Vamp1, Vamp2, Vapa, Vapb, Vasp, Vat1, Vbp1, Vcam1, Vcf1, Vcf2,
Vcp, Vcpip1, Vdac1, Vdac2, Vdr, Vegfa, Vezt, Vgll3, Vgll4, Vipas39, Virma, Vkorc1, Vkorc1l1, Vma12, Vma22, Vmac, Vmn1r189, Vmn1r69, Vmp1, Vpreb1a, Vps11, Vps13b, Vps18, Vps26a, Vps28,
Vps29, Vps33b, Vps35l, Vps37b, Vps37c, Vps37d, Vps4a, Vps4b, Vps50, Vps53, Vps8, Vrk1, Vrk2, Vrk3, Vrtn, Vsig8, Vsir, Vta1, Vtcn1, Vti1a, Vwa1, Vwa2, Wasf1, Wasf2, Washc4,
Washc5, Wasl, Wbp1, Wbp11, Wbp1l, Wbp2, Wdfy2, Wdhd1, Wdpcp, Wdr1, Wdr12, Wdr18, Wdr19, Wdr31, Wdr33, Wdr35, Wdr4, Wdr41, Wdr43, Wdr47, Wdr53, Wdr5b, Wdr7, Wdr70, Wdr76,
Wdr83, Wdr83os, Wdr89, Wdr90, Wdr93, Wdr95, Wdtc1, Wee1, Wfdc6b, Wfikkn1, Wfs1, Whamm, Wipi1, Wipi2, Wnt11, Wnt5b, Wnt8a, Wrap53, Wrap73, Wrnip1, Wtap, Wwc2, Wwox, Wwp1, Wwtr1,
Xab2, Xaf1, Xbp1, Xkr6, Xpc, Xpnpep1, Xpnpep3, Xpo1, Xpo5, Xpo6, Xpo7, Xpot, Xrcc3, Xrcc4, Xrcc6, Xrra1, Xtbd1, Xxylt1, Xylt1, Yae1d1, Yaf2, Yap1, Yars2, Ybx1, Yeats4,
Yif1a, Yif1b, Yipf2, Yipf4, Yipf5, Yjefn3, Yju2b, Ylpm1, Yme1l1, Ypel5, Ythdf2, Ythdf3, Ywhab, Ywhae, Ywhag, Ywhaq, Ywhaz, Yy1, Zbed4, Zbtb1, Zbtb11, Zbtb17, Zbtb20, Zbtb24, Zbtb25,
Zbtb26, Zbtb3, Zbtb33, Zbtb37, Zbtb38, Zbtb4, Zbtb40, Zbtb45, Zbtb48, Zbtb49, Zbtb5, Zbtb6, Zbtb7a, Zbtb7b, Zbtb9, Zc2hc1a, Zc3h12a, Zc3h13, Zc3h14, Zc3h15, Zc3h18, Zc3h4, Zc3h7a, Zc3hav1, Zc3hc1,
Zcchc14, Zcchc2, Zcchc24, Zcwpw1, Zdbf2, Zdhhc12, Zdhhc16, Zdhhc24, Zdhhc3, Zdhhc4, Zdhhc5, Zdhhc6, Zeb1, Zeb2, Zer1, Zfand1, Zfand2a, Zfand2b, Zfand3, Zfand4, Zfand5, Zfc3h1, Zfp1, Zfp1007, Zfp112,
Zfp119a, Zfp12, Zfp142, Zfp143, Zfp146, Zfp148, Zfp160, Zfp180, Zfp185, Zfp207, Zfp212, Zfp219, Zfp235, Zfp263, Zfp280b, Zfp280d, Zfp282, Zfp292, Zfp318, Zfp324, Zfp326, Zfp335, Zfp35, Zfp36, Zfp365,
Zfp367, Zfp36l2, Zfp385a, Zfp395, Zfp408, Zfp410, Zfp426, Zfp428, Zfp438, Zfp444, Zfp446, Zfp451, Zfp46, Zfp462, Zfp473, Zfp51, Zfp512, Zfp513, Zfp516, Zfp518a, Zfp526, Zfp532, Zfp54, Zfp560, Zfp568,
Zfp574, Zfp575, Zfp580, Zfp593, Zfp598, Zfp606, Zfp607b, Zfp608, Zfp609, Zfp61, Zfp617, Zfp623, Zfp629, Zfp638, Zfp64, Zfp652, Zfp653, Zfp655, Zfp664, Zfp672, Zfp677, Zfp68, Zfp687, Zfp691, Zfp692,
Zfp696, Zfp703, Zfp706, Zfp707, Zfp710, Zfp711, Zfp712, Zfp719, Zfp74, Zfp740, Zfp748, Zfp764, Zfp764l1, Zfp768, Zfp786, Zfp787, Zfp788, Zfp800, Zfp809, Zfp819, Zfp821, Zfp846, Zfp865, Zfp882, Zfp91,
Zfp94, Zfp948, Zfp958, Zfpl1, Zfpm1, Zfyve1, Zfyve16, Zfyve19, Zfyve21, Zfyve26, Zfyve9, Zgrf1, Zhx2, Zhx3, Zim1, Zkscan14, Zkscan5, Zkscan8, Zmat2, Zmiz1, Zmiz2, Zmym3, Zmym4, Zmym5, Zmym6,
Zmynd12, Zmynd8, Zng1, Znhit1, Znhit2, Znrf1, Znrf2, Znrf3, Zpbp2, Zpr1, Zranb3, Zrsr2-ps1, Zscan21, Zscan22, Zscan25, Zswim1, Zswim4, Zswim6, Zswim7, Zswim8, Zw10, Zwilch, Zwint, Zxdc, Zyg11b,
Zzef1, Zzz3
